# Hypogonadism cardiomyopathy

Organism: Homo sapiens
Source: Enrichr library Rare Diseases AutoRIF Gene Lists
Set type: genes associated with a disease
Resource: https://amp.pharm.mssm.edu/geneshot/

Genes (54):
ERG, AGA, PNPLA6, MARCO, ACTA2, SCD, HSPA5, PALM, DDHD2, CNBP, CTRL, PRL, TFR2, CAD, LMNA, CHKB, POLI, DDHD1, AGK, TAFAZZIN, DGKE, SIL1, GSTT1, PGM1, GSTM1,
HAMP, EPM2A, ALAS2, HJV, RAB3GAP1, WRN, SLC46A1, CDA, CYP2U1, GPI, PTPN11, PIGA, HFE, SLC40A1, PTDSS1, PCYT1A, SACS, TF, SERAC1, BRCC3, ABHD12, MTCP1, PMM1, BRCA1, TG,
TWNK, PMM2, BCR, ALMS1
